porin activity (GO:0015288)
Mus musculus, miEAA, GO Annotations indirect mature

microRNAs (2):
mmu-miR-125b-5p, mmu-miR-29b-3p
